# mitochondrial DNA depletion syndrome 16B

Organism: Xenopus tropicalis
Source: Alliance of Genome Resources disease annotations
Evidence codes: IEA electronic annotation

A mitochondrial DNA depletion syndrome characterized by childhood onset of progressive neuroophthalmic manifestation including optic atrophy, mixed polyneuropathy, spinal and cerebellar ataxia and generalized chorea that has material basis in homozygous mutation in the POLG2 gene on chromosome 17q23.

Associated genes (1):
- polg2 (polymerase (DNA directed), gamma 2, accessory subunit): implicated via orthology, IEA based on POLG2 (Hsa)

Identifier: DOID:0070447
Synonyms: MITOCHONDRIAL DNA DEPLETION SYNDROME 16B (NEUROOPHTHALMIC TYPE); MTDPS16B
Parent terms: is a autosomal recessive disease; is a mitochondrial DNA depletion syndrome; is a choreatic disease; is a polyneuropathy; is a optic atrophy; is a Spinocerebellar Ataxias
